Organism: Homo sapiens
Source: miEAA, NPInter mature

microRNAs (1):
- hsa-miR-498-5p

microRNA set: hsa circRNA 100833
